Disease: Renpenning syndrome 1
Species: Homo sapiens
Database: DisGeNET, all sources
UMLS: C0796135
Class: Disease or Syndrome

Score 0.3 or more (1):
PQBP1

Score below 0.1, mostly text-mined (18):
- STS (steroid sulfatase)
- RUNX2 (RUNX family transcription factor 2)
- CRK (CRK proto-oncogene, adaptor protein)
- MAPK14 (mitogen-activated protein kinase 14)
- DLG3 (discs large MAGUK scaffold protein 3)
- FMR1 (fragile X messenger ribonucleoprotein 1)
- G6PD (glucose-6-phosphate dehydrogenase)
- GSTM2 (glutathione S-transferase mu 2)
- HSP90AA1 (heat shock protein 90 alpha family class A member 1)
- IL1B (interleukin 1 beta)
- MAPK1 (mitogen-activated protein kinase 1)
- TNF (tumor necrosis factor)
- AIMP2 (aminoacyl tRNA synthetase complex interacting multifunctional protein 2)
- GRAP2 (GRB2 related adaptor protein 2)
- AHSA1 (activator of HSP90 ATPase activity 1)
- SIRT1 (sirtuin 1)
- RNF19A (ring finger protein 19A, RBR E3 ubiquitin protein ligase)
- POLDIP2 (DNA polymerase delta interacting protein 2)
